GO term: protein kinase activity
Species: Escherichia coli K-12
Database: Gene Ontology annotations
Description: Catalysis of the phosphorylation of an amino acid residue in a protein, usually according to the reaction: a protein + ATP = a phosphoprotein + ADP.
Identifier: GO:0004672
Parent terms: is a kinase activity; is a phosphotransferase activity, alcohol group as acceptor; is a catalytic activity, acting on a protein
Child terms with annotated genes: protein histidine kinase activity (30); protein serine/threonine kinase activity (6); protein tyrosine kinase activity (5); histidine phosphotransfer kinase activity (5); protein serine kinase activity (5)
Aspect: molecular function
Evidence codes: IBA biological aspect of ancestor; IDA direct assay; IEA electronic annotation

Genes annotated directly (7):
- ubiB (ubiquinone biosynthesis protein UbiB): enables, IEA
- hprS (sensor histidine kinase HprS): enables, IDA PMID:15522865
- tsaE (N(6)-L-threonylcarbamoyladenine synthase, TsaE subunit): enables, IDA PMID:28890133
- yeaG (protein kinase YeaG): enables, IDA PMID:18276156; IEA; IBA
- uspG (universal stress protein G): enables, IDA PMID:16460009
- rcsD (RcsD phosphotransferase): enables, IEA
- ppsR (phosphoenolpyruvate synthetase regulatory protein): enables, IBA

Further genes annotated to more specific terms (37):
- narX (sensor histidine kinase NarX)
- btsS (high-affinity pyruvate receptor)
- qseC (sensor histidine kinase QseC)
- aceK (isocitrate dehydrogenase kinase/phosphatase)
- cpxA (sensor histidine kinase CpxA)
- evgS (sensor histidine kinase EvgS)
- rstB (sensor histidine kinase RstB)
- dcuS (sensor histidine kinase DcuS)
- zraS (sensor histidine kinase ZraS)
- arcB (sensor histidine kinase ArcB)
- glrK (histidine kinase GlrK)
- pyrS (sensor histidine kinase PyrS)
- etk (protein-tyrosine kinase Etk)
- glnL (protein histidine kinase NtrB)
- CheA(L)
- barA (sensor histidine kinase BarA)
- torS (sensor histidine kinase TorS)
- hipA (serine/threonine-protein kinase toxin HipA)
- rcsC (histidine kinase RcsC)
- cusS (sensor histidine kinase CusS)
- wzc (protein-tyrosine kinase Wzc)
- phoQ (sensor histidine kinase PhoQ)
- narQ (sensor histidine kinase NarQ)
- hipH (serine/threonine-protein kinase toxin HipH)
- atoS (sensor histidine kinase AtoS)
- wzzE (enterobacterial common antigen polysaccharide co-polymerase)
- srkA (stress response kinase A)
- creC (sensory histidine kinase CreC)
- fepE (polysaccharide co-polymerase family protein FepE)
- baeS (sensor histidine kinase BaeS)
- basS (sensor histidine kinase BasS)
- uhpB (sensor histidine kinase UhpB)
- dpiB (sensor histidine kinase DpiB)
- kdpD (sensor histidine kinase KdpD)
- wzzB (O-antigen co-polymerase)
- phoR (sensor histidine kinase PhoR)
- envZ (sensor histidine kinase EnvZ)
